# TG(18:1(11Z)/o-18:0/20:4(5Z,8Z,11Z,14Z))

Organism: Homo sapiens
Source: Harmonizome dataset HMDB Metabolites of Enzymes
Set type: metabolite
Association: protein-metabolite associations by manual literature curation
Measurement: association by literature curation

Genes (34):
- MOGAT3 (monoacylglycerol O-acyltransferase 3)
- APOE (apolipoprotein E)
- LIPA (lipase A, lysosomal acid type)
- PNPLA4 (patatin like domain 4, phospholipase and triacylglycerol lipase)
- PNLIP (pancreatic lipase)
- MOGAT1 (monoacylglycerol O-acyltransferase 1)
- DGAT2 (diacylglycerol O-acyltransferase 2)
- PNPLA3 (patatin like domain 3, 1-acylglycerol-3-phosphate O-acyltransferase)
- CPT1A (carnitine palmitoyltransferase 1A)
- LPL (lipoprotein lipase)
- APOC3 (apolipoprotein C3)
- PNLIPRP1 (pancreatic lipase related protein 1)
- SLC27A1 (solute carrier family 27 member 1)
- APOA1 (apolipoprotein A1)
- CEL (carboxyl ester lipase)
- CD36 (CD36 molecule (CD36 blood group))
- APOA4 (apolipoprotein A4)
- CPT1B (carnitine palmitoyltransferase 1B)
- CETP (cholesteryl ester transfer protein)
- PNLIPRP2 (pancreatic lipase related protein 2 (gene/pseudogene))
- APOA5 (apolipoprotein A5)
- MOGAT2 (monoacylglycerol O-acyltransferase 2)
- LIPE (lipase E, hormone sensitive type)
- LIPF (lipase F, gastric type)
- LIPC (lipase C, hepatic type)
- P4HB (prolyl 4-hydroxylase subunit beta)
- CES1 (carboxylesterase 1)
- CPT2 (carnitine palmitoyltransferase 2)
- MGLL (monoglyceride lipase)
- MTTP (microsomal triglyceride transfer protein)
- LIPG (lipase G, endothelial type)
- DGAT1 (diacylglycerol O-acyltransferase 1)
- APOB (apolipoprotein B)
- PLB1 (phospholipase B1)

Link: http://www.hmdb.ca/metabolites/HMDB49691
